PMC10330983-ab-22-0432-Supplementary-Table-8.pdf-62-SMAD1 SMAD1
Homo sapiens, Enrichr library Rummagene transcription factors

Study: PMC10330983
Set type: gene sets mined from supplementary tables of open-access papers
Resource: https://rummagene.com/

Genes (24):
SOWAHA, STK24, STARD13, ST7, SND1, SUGCT, STEAP4, SULF1, STOX2, SPTBN1, SSBP2, SNCA, STXBP2, SOX5, SMC5, STARD3NL, SMC1A, SPATA22, SMIM10L1, SNX16, STARD8, STAU2, SV2A, SORCS2
